Disease: mitochondrial DNA depletion syndrome 16
Species: Rattus norvegicus
Database: Rat Genome Database disease ontology annotations
Description: A mitochondrial DNA depletion syndrome characterized by infantile onset of fulminant hepatic liver failure that has material basis in homozygous mutation in the POLG2 gene on chromosome 17q23.3.
Identifier: DOID:0070446
Synonyms: mitochondrial DNA depletion syndrome 16 (hepatic type); MTDPS16
Parent terms: is a autosomal recessive disease; is a mitochondrial DNA depletion syndrome
Evidence codes: ISO sequence orthology

Genes annotated directly (1):
- Polg2 (DNA polymerase gamma 2, accessory subunit): ISO from OMIM
